Lung V2 (HLCA)-ann Level 2-Smooth Muscle
Homo sapiens, Enrichr library Azimuth 2023

Set type: marker genes of a cell type
Resource: https://azimuth.hubmapconsortium.org/

Genes (9):
- ACTA2 (actin alpha 2, smooth muscle)
- CALD1 (caldesmon 1)
- IGFBP7 (insulin like growth factor binding protein 7)
- MGP (matrix Gla protein)
- MYL9 (myosin light chain 9)
- SOD3 (superoxide dismutase 3)
- TAGLN (transgelin)
- TPM1 (tropomyosin 1)
- TPM2 (tropomyosin 2)
